Gene list: peritoneal serous adenocarcinoma
Species: Homo sapiens
Database: Harmonizome dataset DISEASES Text-mining Gene-Disease Association Evidence Scores
Set type: disease
Association: gene-disease associations from automated text-mining of biomedical literature
Measurement: association by text-mining

Genes (8):
- SFTPC (surfactant protein C)
- CLDN4 (claudin 4)
- PIP (prolactin induced protein)
- PTGER4 (prostaglandin E receptor 4)
- KRT20 (keratin 20)
- CHGA (chromogranin A)
- WT1 (WT1 transcription factor)
- SYP (synaptophysin)
